microRNA set: GGGGUGG
Species: Mus musculus
Database: miEAA, miRBase Seed family mature

microRNAs (1):
mmu-miR-6931-5p
